Organism: Homo sapiens
Source: miEAA, NPInter mature

microRNAs (52):
- hsa-miR-1205
- hsa-miR-1207-3p
- hsa-miR-1285-3p
- hsa-miR-1299
- hsa-miR-1305
- hsa-miR-15a-3p
- hsa-miR-15b-3p
- hsa-miR-16-1-3p
- hsa-miR-17-3p
- hsa-miR-193b-3p
- hsa-miR-195-3p
- hsa-miR-1972
- hsa-miR-200b-3p
- hsa-miR-200c-3p
- hsa-miR-2115-3p
- hsa-miR-214-3p
- hsa-miR-300
- hsa-miR-302c-3p
- hsa-miR-3065-3p
- hsa-miR-3120-3p
- hsa-miR-3128
- hsa-miR-3183
- hsa-miR-3194-5p
- hsa-miR-329-3p
- hsa-miR-362-3p
- hsa-miR-374b-3p
- hsa-miR-381-3p
- hsa-miR-424-3p
- hsa-miR-4255
- hsa-miR-4261
- hsa-miR-4272
- hsa-miR-4282
- hsa-miR-429
- hsa-miR-450b-3p
- hsa-miR-497-3p
- hsa-miR-503-5p
- hsa-miR-512-3p
- hsa-miR-513a-3p
- hsa-miR-516a-3p
- hsa-miR-516b-3p
- hsa-miR-545-3p
- hsa-miR-548x-3p
- hsa-miR-550a-3p
- hsa-miR-570-3p
- hsa-miR-603
- hsa-miR-610
- hsa-miR-612
- hsa-miR-646
- hsa-miR-6838-5p
- hsa-miR-7-1-3p
- hsa-miR-761
- hsa-miR-769-3p

microRNA set: RASGEF1B
